# TSHZ1 (teashirt zinc finger homeobox 1)

Organism: Homo sapiens
Source: ChEA3 tissue library, urinary
Content: genes co-expressed with the factor in samples of this tissue

Co-expressed genes (300):
CUX1 NR2F2 THRA MAF SPOCK2 NEO1 HDAC5 ZNF618 HIPK2 PCDHGA2 DENND5B ITGA8 SETBP1 HOXC10 AP2A2 PTPRD AUTS2 TNRC6C TRABD2B RGL1 DACH1 ELFN1 IKZF4 BCL2 SOX6
MXI1 KBTBD11 MAPK4 ZNF362 FZD4 LMX1B SMO RERE RSPO1 SMAD7 KLHL14 ITPR1 RP11-834C11.12 CDADC1 SOSTDC1 FHIP1B LRP6 TTC28 TSPYL4 PDK2 GPHN NR2F1 BMPER PTPRN2 KLF9
CACHD1 MEIS2 GALNT18 BCL7A NTRK1 TOB2 ZBED3 PNRC1 IDH2 DYRK1B RTL5 WT1 HOXD4 SALL1 PHYHIPL TFAP2B BAHCC1 GK GRAMD1B SPTB FGFR2 SLC5A8 KLHDC2 TEK GAS1
PCDH17 POU3F4 CIDEB PABIR1 ZNF423 CXXC5 SSBP3 FAM171A1 UNC5C TSC22D1 ZFAND3 ZCCHC14 BRD1 VAMP2 SEPTIN6 ATP1B2 CBFA2T3 CDH20 HOXB2 TENT4B HOXA5 NDFIP1 TMEM178A EYA1 C1QTNF3
FOLH1 PURG SEMA3G MT-ND6 BTG1 CPEB4 CXCL12 BACE1 MXD4 FAM81A NTRK2 RCBTB2 PRDM11 PLPP3 SLC4A4 CPEB3 ZNF516 WASF3 CLCN5 AC016739.2 ID2 MAP3K3 A1CF TRIL ARHGAP24
PES1P2 MMUT SAP30L BOC ACADL ADD3 SLC22A17 PCDH15 EPB41L3 ACOT12 CNTFR CREBRF ZMYND11 GKAP1 APBB1 RARA CASR PALM KDM6B RP11-517P14.7 HOXB6 F7 CLIP3 SLC27A2 LMO2
TNS1 SOBP CREBBP TCF7L2 RP11-40A7.2 ZNF521 MAP1LC3A PELI2 KAT6B VIL1 MEF2A CLIC5 TSPOAP1 NCAM1 IQGAP2 TNS2 ZNF821 MSL1 FYN IRF2BPL DMRTC1B FGF9 ZC3H7B CCDC88C CTDSP1
HOXD10 ROR2 DTX3 EGR1 MAFB PAX2 TBX21 GAS2 PHF2 JUN EGR2 PHF21A USP19 ZNF467 CDKN1C CTTNBP2 MBD6 BTF3P9 SOCS3 CD40LG GLYR1 DNMT3A AHDC1 CTD-2287O16.1 ZBTB46
NPAS3 NR4A3 DUSP8P2 ENPP2 AHCYL2 KCNH2 DAB2 TMX4 ITPKB KARS1P2 KLHL32 HOXC4 ADHFE1 CDK19 FLRT2 SMARCA2 BRD3 FZD1 AC006116.22 SNRPFP1 HNF4A TNRC6A RPS19P1 SEMA6D COL4A4
AC009336.19 TCF21 HMGCL RAB3IL1 GLIS2 PTMAP1 PTP4A3 ARHGEF17 COLGALT2 ALDH8A1 TMCC3 RANP4 EBF1 MTCO1P24 HOXC6 DPF3 AC026271.5 HOXD3 ZNF366 USF2 TMEM100 ABCF2P1 ENTR1P2 SPI1 UBTF
SMTNL2 FASLG KAT6A EEF1A1P38 BEND5 HLF DDAH2 RNF44 BTBD6P1 DMRTC1 WNK1 IL27 PER1 CCT4P1 DCD ROBO2 ZMIZ1 RNF146 RPL30P14 HS6ST1P1 ADGRA2 RP4-791C19.1 RP4-775C13.1 RP11-480I12.2 EEF1A1P7
RP11-126D17.1 THAP12P3 CSNK1A1L NR4A2 PLVAP FBLN5 RP11-106D4.3 TLK1P1 AC005014.5 EIF4BP7 GNG7 HNRNPH1P2 H3-5 NPM1P49 RP13-93L13.2 CTDSP2 EEF1A1P17 TMEM35A HOXA3 HOXD11 EVL SLIT1 TOMM20P2 LBH RP1-22N22.1
